# normal cell population growth

Organism: Schizosaccharomyces pombe
Source: PomBase single-locus phenotype annotations
Further genes annotated only to more specific terms: 1247

A cell population phenotype in which a population of cells grow normally (i.e. indistinguishably from wild type). Cell population growth refers to an increase in the number of cells in the population as individual cells grow and divide.

Genes whose perturbation gives this phenotype (4):
- prl46 (Schizosaccharomyces specific protein): prl46delta (deletion, microscopy) PMID:32594847
- asp1 (inositol hexakisphosphate kinase/inositol pyrophosphate synthase): asp1-H397A (amino_acid_mutation, Not assayed or wild type, cell growth assay) PMID:31276588
- pho7 (transcription factor Pho1): pho7-R331A-TAP (amino_acid_mutation, Not assayed or wild type, cell growth assay) PMID:30212894; pho7-K313A-TAP (amino_acid_mutation, Not assayed or wild type, cell growth assay) PMID:30212894
- aps1 (diadenosine 5',5'''-p1,p6-hexaphosphate hydrolase Aps1): aps1delta (deletion, cell growth assay) PMID:31276588

Identifier: FYPO:0000047
Parent terms: is a cell population growth phenotype; is a normal phenotype; is a viable cell population
Child terms with annotated genes: normal vegetative cell population growth (1243); normal anaerobic cell population growth (18); normal cell population growth during iron starvation (4); normal cell population growth during glucose starvation (12)
